# Farber lipogranulomatosis

Organism: Homo sapiens
Source: Rat Genome Database disease ontology annotations
Evidence codes: EXP inferred from experiment; IAGP association of genotype and phenotype; ISS sequence or structural similarity

A lipid storage disease that is characterized by abnormalities in swallowing, cognition, joint function, and central nervous system due to a deficiency in the enzyme ceramidase that results in sphingolipids deposition.

Genes annotated directly (2):
- ASAH1 (N-acylsphingosine amidohydrolase 1): EXP from CTD; IAGP from ClinVar; IAGP from OMIM; 13 more
- SOD2 (superoxide dismutase 2): EXP from CTD PMID:10428046

Identifier: DOID:0050464
Synonyms: AC deficiency; acid ceramidase deficiencies; acid ceramidase deficiency; ceramidase deficiencies; Ceramidase Deficiency; Farber's Disease
Parent terms: is a sphingolipidosis; is a lipid storage disease
